Disease: hereditary arterial and articular multiple calcification syndrome
Species: Rattus norvegicus
Database: Alliance of Genome Resources disease annotations
Description: A syndrome characterized by adult onset of calcification of arteries in the lower extremities and of the hand and foot capsule joints that has material basis in homozygous or compound heterozygous mutation in the NT5E gene on chromosome 6q14.3.
Identifier: DOID:0111582
Synonyms: ACDC; arterial calcification and distal joint calcification; arterial calcification due to CD73 deficiency; arterial calcification due to deficiency of CD73; calcification of joints and arteries; CALJA
Parent terms: is a autosomal recessive disease; is a vascular disease; is a calcinosis; is a syndrome; is a arthropathy
Evidence codes: IAGP association of genotype and phenotype; IDA direct assay; IEA electronic annotation; IEP expression pattern

Associated genes (11):
- Ager (advanced glycosylation end product-specific receptor): marker, IEP PMID:23497312
- Agt (angiotensinogen): implicated, IDA PMID:23291307
- Atp5f1d (ATP synthase F1 subunit delta): marker, IEP PMID:26047104
- Gsn (gelsolin): marker via orthology, IEA based on GSN (Hsa)
- Nt5e (5' nucleotidase, ecto): implicated via orthology, IEA based on NT5E (Hsa)
- Phactr1 (phosphatase and actin regulator 1): implicated via orthology, IEA based on PHACTR1 (Hsa)
- Runx2 (RUNX family transcription factor 2): marker, IEP PMID:29420074
- Sod1 (superoxide dismutase 1): marker, IEP PMID:25430697
- Sod2 (superoxide dismutase 2): marker, IEP PMID:25430697
- Tnfrsf11b (TNF receptor superfamily member 11B): marker via orthology, IEA based on TNFRSF11B (Hsa)
- Vkorc1 (vitamin K epoxide reductase complex, subunit 1): implicated, IAGP PMID:19884975
